Set: CSGALNACT2
Species: Homo sapiens
Database: Harmonizome dataset Pathway Commons Protein-Protein Interactions
Description: chondroitin sulfate N-acetylgalactosaminyltransferase 2. This gene encodes a member of the chondroitin N-acetylgalactosaminyltransferase family. The encoded protein is involved in elongation during chondroitin sulfate synthesis. A related pseudogene has been identified on chromosome X. [provided by RefSeq, Dec 2012] (NCBI Entrez Gene Database, 55454)
Link: http://www.ncbi.nlm.nih.gov/gene/55454
Set type: interacting protein
Association: protein-protein associations from low-throughput or high-throughput protein-protein interaction data
Measurement: association by data aggregation

Genes (7):
- DCN (decorin)
- NCAN (neurocan)
- CSPG5 (chondroitin sulfate proteoglycan 5)
- BGN (biglycan)
- CSPG4 (chondroitin sulfate proteoglycan 4)
- VCAN (versican)
- BCAN (brevican)
